PFOCR Pathways 2023
Organism: Homo sapiens
Source: Enrichr
Each entry lists genes read from a pathway figure of a published paper.

PARG, PNP, NNMT, NUDT9, NRK, NAPRT, PNP2, NADK (PMC4248024 F1)
RASA1, SPRED1, NF1, SPRY1, GRB2 (PMC4248710 F13)
MYD88, SYK, WNT5A, IRAK1, IRAK4, PIAS1 (PMC4248746 F10)
FAAH, PC, PCX, NAAA, PTPN22, GDE1 (PMC4278301 F1)
SMAD3, MMP13, SMAD2, SMAD5, SMAD1, SOX9, TGFBR2 (PMC4249809 F1)
TBK1, IRF3, PTEN, MTOR, LDLR (PMC5560156 F1)
CASP8, CASP9, CASP6, CASP7, TRADD, CASP2, CASP3, CYCS (PMC4250958 F1)
PIK3R1, PIK3CA, AKT3, AKT1, AKT2, PTEN, PIK3R2 (PMC4251736 F4)
DPM2, DPM3, MPI, PMM2, GMPPA, GMPPB, MPDU1, DPM1 (PMC4252654 F1)
APC, WNT5A, LRP6, LRP5, ROR2 (PMC4252768 F1)
GSK3B, APC, LRP6, LRP5, LGR5 (PMC4253421 F7)
NPC2, HMGCR, NPC1, DHCR24, DHCR7 (PMC4253844 F1)
AXL, HGF, MET, MTOR, GAS6, EGFR, IGF1R (PMC4253858 F1)
CASP8, RIPK3, TRADD, FADD, TRAF2, MLKL, TAB2, RIPK1 (PMC4254517 F2)
RAD51C, BRIP1, ERCC4, UBE2T, USP1, BRCA2, PALB2 (PMC4254647 F3)
IL22, CCL25, CD4, IL22B, CCR9, FOXP3 (PMC7566413 F2)
APC, FZD8, LRP6, DVL3, WNT4 (PMC4254928 F3)
IRS1, RHEB, TSC2, TSC1, PDK1, DEPTOR, MTOR (PMC4258159 F5)
EGR1, ARC, DUSP1, BDNF, FOS, MTOR (PMC7574648 F7)
SHH, IL6, KIF3A, SUFU, IGF1, GLI2, GLI1, GLI3 (PMC7884707 F3)
CRP, HP, F2, MTOR, FGA (PMC4260148 F3)
ATG3, ATG10, ATG7, ATG5, ATG13, ATG12 (PMC4260725 F2)
PYCR3, APAF1, PYCR1, PYCR2, BAX, FADD, PRODH (PMC7560826 F4)
SOCS3, IL22, CXCL12, CXCR4, STAT3, IL22B (PMC3972890 F6)
GPX1, STAT1, STAT3, NOX4, BAX (PMC4261550 F1)
MAG, PPARA, ADIPOR1, ADIPOR2, LPA, TLR4 (PMC4263370 F6)
RGS6, TH, ALDH1A1, NONO, BDNF, FGF10, PITX3 (PMC4263397 F9)
NOTCH3, NOTCH4, NOTCH1, EGF, ACE, NOTCH2, MAML1 (PMC4264417 F2)
NOTCH3, NOTCH1, EGF, XIAP, TYR, HRG (PMC4264417 F4)
MYD88, IRF3, TIRAP, HMGB1, IRF7, CD14, TLR4 (PMC4264574 F1)
BMP4, SOX2, BCL11A, WNT7A, PTEN, POU5F1, ASCL1, PAX2 (PMC4265312 F2)
MDC1, TUB, RNF168, RAD51, ATM, BRCA1, RNF8 (PMC4265676 F7)
CXCR4, STAT3, BCL2, CXCL1, MMP9, EGFR, ICAM1 (PMC4266039 F7)
HSD11B2, HSD3B1, CYP11A1, CYP11B2, HSD3B2, STAR, CYP11B1, HSD11B1 (PMC4266525 F1)
TBX1, GSK3B, PAX8, BCL2, BAX, NR4A1 (PMC6842984 F1)
IK, DAP, NOD1, NOD2, TAB3, TAB2, RELB (PMC4267164 F2)
RUVBL1, TRRAP, SMG1, RUVBL2, ID2, ATM, MTOR, ATR (PMC4267650 F6)
RHOA, P2RY8, ARHGEF1, GNA13, S1PR2 (PMC4267955 F10)
RHEB, MYC, PTEN, TSC2, TSC1, MTOR, IGF1R (PMC4268391 F1)
GSK3B, APC, TEF, CDH1, MYC, LRP6 (PMC4268999 F1)
